csrp3
Danio rerio, FishEnrichr library GO Biological Process 2018

Set type: genes annotated to a Gene Ontology biological process

Genes (36):
- asb2b (ankyrin repeat and SOCS box containing 2b)
- cav3 (caveolin 3)
- cbfb (core-binding factor subunit beta)
- chrnd (cholinergic receptor nicotinic delta subunit)
- cxcl12a (C-X-C motif chemokine ligand 12a)
- desma (desmin a)
- dnajb6b (DnaJ heat shock protein family (Hsp40) member B6b)
- hsp90aa1
- igfn1
- lmod1a (leiomodin 1a (smooth muscle))
- lmod1b (leiomodin 1b (smooth muscle))
- lmod2a (leiomodin 2 (cardiac) a)
- lmod2b (leiomodin 2 (cardiac) b)
- lmod3 (leiomodin 3 (fetal))
- mef2aa (myocyte enhancer factor 2aa)
- mybpc2a (myosin binding protein Ca)
- mybpc2b (myosin binding protein Cb)
- myo18aa (myosin XVIIIAa)
- myo18ab (myosin XVIIIA b)
- obscnb (obscurin, cytoskeletal calmodulin and titin-interacting RhoGEF b)
- obsl1a (obscurin like cytoskeletal adaptor 1a)
- obsl1b (obscurin like cytoskeletal adaptor 1b)
- smo (smoothened, frizzled class receptor)
- smyd1a (SET and MYND domain containing 1a)
- smyd1b (SET and MYND domain containing 1b)
- styxl2 (serine/threonine/tyrosine interacting like 2)
- tfpi2 (tissue factor pathway inhibitor 2)
- tnnt2a (troponin T type 2a (cardiac))
- tnnt2b (troponin T type 2b (cardiac))
- tnnt2c (troponin T2c, cardiac)
- tnnt2d (troponin T2d, cardiac)
- tnnt2e (troponin T2e, cardiac)
- tnnt3a (troponin T type 3a (skeletal, fast))
- tnnt3b (troponin T type 3b (skeletal, fast))
- tpcn2 (two pore segment channel 2)
- tpm4a (tropomyosin 4a)
